Gene set: PMC9360443-41419 2022 5147 MOESM5 ESM.xlsx-DIF LATS1 SMAC VS LATS1-Gene Name LATS1
Species: Homo sapiens
Database: Enrichr library Rummagene kinases
Study: PMC9360443
Set type: gene sets mined from supplementary tables of open-access papers
Resource: https://rummagene.com/

Genes (87):
MYO1B, TRAF2, MYCBP, TRAF1, XIAP, MOB2, NOL9, MATR3, PCGF6, ALMS1, SLTM, HAX1, RCN2, TRA2A, RBM17, RIF1, CHD2, CHERP, REST, BIRC2, MYH14, SRRM1, CCAR1, CMC2, SPTBN1,
TET2, OTUD4, PRPF31, STK31, CEP70, PHRF1, OGT, SAP18, TAF12, AMY2B, SF3B1, QPCTL, U2SURP, AMY1A, RBM10, KIF11, SVIL, AMY2A, AMY1B, CRIP2, RBM6, CPSF1, PTS, DMPK, MYF6,
KIF23, CLK4, CCDC88A, MAX, CPSF2, GLYR1, CIRSR, RALY, SUN2, SLU7, MYO1C, SFXN3, TAB1, PPIL4, AMY1C, IPPK, PLEC, BIRC8, SELENOF, SF3B6, FXR2, SF3B4, RIOK1, DDX50, NOP2,
RTF2, SRRM2, TAB3, RING1, LOXL4, MLF2, TAF4, JAK1, MAP1B, PDE1C, SLC25A10, SPIN1
